Relations of Homo sapiens TIGD7 in curated interaction databases, through Pathway Commons

TIGD7 interacts with CYP17A1 (IntAct/BioGRID) [PMID 21988832]; FBP1 (IntAct/BioGRID) [PMID 28514442]; HSPA8 (IntAct/BioGRID) [PMID 30021884]; MMP3 (BioGRID) [PMID 33961781]; PRMT8 (IntAct/BioGRID) [PMID 28514442, 33961781]; RAB3IL1 (IntAct/BioGRID) [PMID 25416956]; UACA (IntAct/BioGRID) [PMID 26186194, 28514442, 33961781].